Mast cell, Breast, Triple-negative breast cancer
Homo sapiens, CellMarker 2.0

Cell Ontology: CL:0000097
Papers: Development and validation of a stromal immune phenotype classifier for predicting immune activity and prognosis in triple-negative breast cancer. International journal of cancer 2020 (PMID 32285442)
Tissue: Breast
Condition: Triple-negative breast cancer

Marker genes (1):
- tryptase: experiment (PMID 32285442)
